Set: RPL30
Organism: Saccharomyces cerevisiae
Source: YeastEnrichr library PPI Hubs BioGRID 2018
Set type: interaction partners of the named gene

Genes (92):
- AIM4 (Aim4p)
- ARX1 (putative hydrolase)
- BFR1 (Bfr1p)
- BUD20 (Bud20p)
- CBF5 (pseudouridine synthase CBF5)
- CDC28 (cyclin-dependent serine/threonine-protein kinase CDC28)
- CIC1 (Cic1p)
- DHH1 (DExD/H-box ATP-dependent RNA helicase DHH1)
- DSN1 (MIND complex subunit DSN1)
- ERG13 (hydroxymethylglutaryl-CoA synthase)
- FUN12 (translation initiation factor eIF5B)
- GCN5 (histone acetyltransferase GCN5)
- GIS2 (mRNA-binding translational activator GIS2)
- HHF1 (histone H4)
- HMG2 (hydroxymethylglutaryl-CoA reductase (NADPH) HMG2)
- HSP82 (Hsp90 family chaperone HSP82)
- KGD1 (alpha-ketoglutarate dehydrogenase KGD1)
- KGD2 (dihydrolipoyl transsuccinylase)
- KRE33 (ribosome biosynthesis protein KRE33)
- KRR1 (ribosome biosynthesis protein KRR1)
- LOC1 (Loc1p)
- MAE1 (malate dehydrogenase (oxaloacetate-decarboxylating))
- MAK21 (RNA-binding ribosome biosynthesis protein MAK21)
- MAK5 (ATP-dependent RNA helicase)
- MED7 (mediator complex subunit MED7)
- MNL1 (alpha-1,2-mannosidase MNL1)
- MYO1 (myosin 1)
- NAB2 (mRNA-binding protein NAB2)
- NAS6 (Nas6p)
- NOC4 (ribosome biosynthesis protein NOC4)
- NOG2 (putative GTPase NOG2)
- NOP13 (Nop13p)
- NOP15 (rRNA-binding ribosome biosynthesis protein NOP15)
- NOP58 (RNA-processing protein NOP58)
- NOP7 (mRNA-binding ribosome synthesis protein NOP7)
- NUG1 (RNA-binding GTPase NUG1)
- ORC1 (origin recognition complex subunit 1)
- PRS3 (ribose phosphate diphosphokinase subunit PRS3)
- PUF3 (mRNA-binding protein PUF3)
- RAI1 (decapping nuclease)
- RIO2 (protein kinase RIO2)
- RKR1 (ubiquitin-protein ligase RKR1)
- RLP7 (Rlp7p)
- RPB3 (DNA-directed RNA polymerase II core subunit RPB3)
- RPF2 (rRNA-binding ribosome biosynthesis protein RPF2)
- RPL16A (60S ribosomal protein uL13 RPL16A)
- RPL30 (60S ribosomal protein eL30 RPL30)
- RPN1 (proteasome regulatory particle base subunit RPN1)
- RPN10 (proteasome regulatory particle base subunit RPN10)
- RPN11 (proteasome regulatory particle lid subunit RPN11)
- RPT5 (proteasome regulatory particle base subunit RPT5)
- RQC1 (Rqc1p)
- RRP1 (Rrp1p)
- RVB2 (RuvB family ATP-dependent DNA helicase reptin)
- SAM50 (SAM complex subunit SAM50)
- SBP1 (Sbp1p)
- SCP160 (Scp160p)
- SDA1 (Sda1p)
- SEN1 (DNA/RNA helicase SEN1)
- SGF73 (deubiquitination module subunit SGF73)
- SKI3 (SKI complex subunit tetratricopeptide repeat protein SKI3)
- SLF1 (Slf1p)
- SPB4 (ATP-dependent RNA helicase SPB4)
- SPT20 (Spt20p)
- SPT7 (SAGA histone acetyltransferase complex subunit SPT7)
- SRB6 (Srb6p)
- SRO9 (Sro9p)
- SSB1 (Hsp70 family ATPase SSB1)
- SSB2 (Hsp70 family ATPase SSB2)
- SSF1 (rRNA-binding ribosome biosynthesis protein)
- SUS1 (Sus1p)
- TAF12 (Taf12p)
- TAF5 (chromatin modification protein)
- TAF6 (TATA-binding protein-associated factor TAF6)
- TAF9 (chromatin modification protein)
- TIF4631 (translation initiation factor eIF4G)
- TMA108 (Tma108p)
- TMA46 (translation machinery-associated protein TMA46)
- TOM1 (E3 ubiquitin-protein ligase TOM1)
- UBC
- UBP13 (ubiquitin-specific protease UBP13)
- UBP3 (mRNA-binding ubiquitin-specific protease UBP3)
- URB1 (Urb1p)
- URN1 (Urn1p)
- UTP22 (rRNA-processing protein UTP22)
- VAM6 (Vam6p)
- VID24 (glucose-induced degradation complex subunit VID24)
- VID30 (glucose-induced degradation complex subunit VID30)
- YNK1 (nucleoside diphosphate kinase)
- YOR1 (ATP-binding cassette transporter YOR1)
- YRA1 (RNA-binding protein YRA1)
- ZUO1 (zuotin)
